betamethasone
Homo sapiens, DSigDB

Evidence: ChEMBL activity

Targets (1):
- NFE2L2 (NFE2 like bZIP transcription factor 2): Potency 16.4 nM
